# hypogonadotropic hypogonadism 18 with or without anosmia

Organism: Mus musculus
Source: Alliance of Genome Resources disease annotations
Evidence codes: IEA electronic annotation

A hypogonadotropic hypogonadism that has material basis in heterozygous or homozygous mutation in the IL17RD gene on chromosome 3p14, sometimes in association with mutation in other genes.

Associated genes (1):
- Il17rd (interleukin 17 receptor D): implicated via orthology, IEA based on IL17RD (Hsa)

Identifier: DOID:0090076
Synonyms: HH18; IL17RD-RELATED CONDITION
Parent terms: is a autosomal dominant disease; is a autosomal recessive disease; is a hypogonadotropic hypogonadism; is a Olfaction Disorders
